# DNA ADP-ribosylation

Organism: Sus scrofa
Source: Gene Ontology annotations
Aspect: biological process
Evidence codes: IEA electronic annotation

The covalent attachment of an ADP-ribosyl group to a residue in double-stranded DNA.

Genes annotated directly (3):
- PARP1 (poly(ADP-ribose) polymerase 1): involved in, IEA
- PARP2 (poly(ADP-ribose) polymerase 2): involved in, IEA
- PARP3 (poly(ADP-ribose) polymerase family member 3): involved in, IEA

Identifier: GO:0030592
Parent terms: is a DNA modification
